Structure: larval A1-7-innervating VL3/4 motor neuron
Species: Drosophila melanogaster
Database: Alliance of Genome Resources curated wild-type expression
Description: RP3 motor neuron that innervates the internal ventral longitudinal muscles 3 and 4 of A1-7. Its dendritic arborization occupies the intermediate domain of the ventral nerve cord neuropil. It exits the ventral nerve cord via the anterior root of the intersegmental nerve fasciculating with the ISNb nerve branch. Its soma is located in the segment anterior to the muscle it innervates (Landgraf et al., 1997). These neurons (at least in T3-A3 neuromeres) die during metamorphosis (Banerjee et al., 2016).
Identifier: FBbt:00002215
Parent terms: is a abdominal segment motor neuron; is a lineage NB3-1 primary motor neuron; is a type Ib motor neuron; is a larval internal muscle motor neuron; is a larval lateral A1-7-innervating ISN motor neuron

Genes expressed here (3):
- exex (extra-extra): (third instar larval stage, in situ reporter) PMID:27168166; (embryonic stage 16, immunohistochemistry) PMID:12417636
- trol (terribly reduced optic lobes): (embryonic stage 16, immunohistochemistry) PMID:23028146
- tup (tailup): (embryonic stage 16, in situ reporter) PMID:12417636
